Melanophores, Neural crest
Danio rerio, singleCellBase

Papers: Thyroid hormone regulates distinct paths to maturation in pigment cell lineages
Tissue: Neural crest

Markers, PMID 31140974 (2):
dct, tyrp1b
